Life stage: Brugia L3
Species: Brugia malayi
Database: WormBase development annotations
Description: The third stage larva.
Identifier: WBls:0000081
Synonyms: L3 larva Bma
Parent terms: is a L3; part of Brugia larval stage

Genes expressed at this stage (2):
- Bma-dpy-18.1 (Uncharacterized protein): WBPaper00041825
- Bma-dpy-18.2 (Uncharacterized protein): WBPaper00005678
